Organism: Homo sapiens
Source: DisGeNET, all sources
Class: Disease or Syndrome

Score 0.3 or more (21):
MYO9A, VPS8, VPS33B, TPM2, MYH3, BICD2, VIPAS39, CHRNG, SLC18A3, TNNI2, LGI4, ATP1A2, ERCC6, ASCC1, MAGEL2, SMN1, DYNC1H1, TTN, L1CAM, TNNT3, GFM2

Score 0.1 to 0.3 (123):
CNTNAP1, ECEL1, ZC4H2, MYBPC1, RYR1, PIEZO2, GLE1, SYNE1, SLC35A3, ADCY6, ERBB3, ERCC5, FBN2, GBA1, HSPG2, MYH8, NEB, PI4KA, ADGRG6, ERGIC1, SLC5A7, FKBP10, BLTP1, ACTA1, KIF1A,
CACNA1E, CDK5, CFL2, CHAT, CHRNA1, CHRNE, COL13A1, DHCR24, ERCC1, ERCC2, GBE1, GCK, GFPT1, IL2RB, INS, PDX1, ITGA6, ITGB4, KCNJ11, KIF5C, LMNA, MECP2, MT-CO1, MT-CO2, MT-CO3,
MT-ND1, MT-ND4, MT-ND5, MT-ND6, MT-TF, MT-TH, MT-TL1, MT-TQ, MT-TS1, MT-TS2, MT-TW, MUSK, MYOD1, ROR2, NUP88, PLAGL1, PLEC, PLOD2, PPP3CA, PSMB8, RAPSN, REV3L, SCN5A, SLC6A9, SLC25A1,
SNAP25, SOX10, STAT3, ABCC8, VAMP1, TBCD, TPM3, UBA1, FZD3, AIMP1, TRIP4, ZNHIT3, KIF14, ALG3, ZMPSTE24, KLHL41, SLC9A6, PLXND1, PIP5K1C, KAT6B, SHPK, SETBP1, AUTS2, PHGDH, PSAT1,
SEPSECS, CEP55, LMOD3, HYMAI, TRPV4, ZNF335, MYPN, MTRFR, NEK9, RFT1, PIGS, CHST14, SYT2, KLHL40, IBA57, STAC3, ASPM, TSEN54, DOK7, GLDN, ZFP57, AGRN, KBTBD13

Score below 0.1, mostly text-mined (54):
SMN2, STMN1, SNRPN, SNURF, COL2A1, TOR1A, NALCN, ERGIC1, AR, AVPR2, CACNA1C, CHRNA4, CNTN1, CTSL, DPAGT1, ERBB2, FBP1, FOLR1, FOLR2, GBA1LP, HRAS, MYH2, NAIP, P2RX4, P2RX7,
PDHA1, PIP, PRH1, PRH2, SCN8A, SDC2, TGFBR2, TSC1, TUBB2A, UTRN, ECB2, EOMES, TP63, FUBP1, ABCA7, USP18, ARC, UNC50, RAB14, TUBA8, KIF26B, SMPD4, COASY, COG8, FBN3,
ATAD1, CPNE8, IS1, PLF

Disease: Arthrogryposis
UMLS: C0003886
